Organism: Mus musculus
Source: miEAA, miRWalk GO mature

microRNAs (19):
mmu-let-7b-5p, mmu-miR-136-5p, mmu-miR-140-5p, mmu-miR-145a-5p, mmu-miR-149-5p, mmu-miR-15a-5p, mmu-miR-17-5p, mmu-miR-181a-5p, mmu-miR-18a-5p, mmu-miR-19b-3p, mmu-miR-210-3p, mmu-miR-23b-3p, mmu-miR-24-3p, mmu-miR-27b-3p, mmu-miR-324-3p, mmu-miR-340-5p, mmu-miR-455-3p, mmu-miR-541-5p, mmu-miR-7b-5p

microRNA set: GO0038092 nodal signaling pathway
